Organism: Mus musculus
Source: Gene Ontology annotations
Aspect: biological process
Evidence codes: IDA direct assay; IEA electronic annotation; IMP mutant phenotype; ISO sequence orthology; ISS sequence or structural similarity

Genes annotated directly (11):
- Asnsd1 (asparagine synthetase domain containing 1): acts upstream of or within, IMP PMID:32638637
- Cd34 (CD34 antigen): involved in, IEA
- Gata4 (GATA binding protein 4): involved in, ISO; IEA
- Got1 (glutamic-oxaloacetic transaminase 1, soluble): involved in, ISO; IEA
- Insm1 (insulinoma-associated 1): involved in, ISS; IEA; ISO
- Lif (leukemia inhibitory factor): involved in, ISO
- Mef2c (myocyte enhancer factor 2C): involved in, ISO
- Neurog3 (neurogenin 3): involved in, IDA PMID:16511571
- Pdx1 (pancreatic and duodenal homeobox 1): involved in, IEA
- Smad3 (SMAD family member 3): involved in, ISO; IEA
- Tbx5 (T-box 5): involved in, ISO

GO term: transdifferentiation
The conversion of a differentiated cell of one fate into a differentiated cell of another fate without first undergoing cell division or reversion to a more primitive or stem cell-like fate.
Identifier: GO:0060290
Parent terms: is a cell differentiation
